# ether lipid metabolic process (GO:0046485)

Organism: Homo sapiens
Source: miEAA, GO Annotations indirect mature

microRNAs (176):
hsa-miR-1180-5p, hsa-miR-1207-3p, hsa-miR-1236-3p, hsa-miR-1267, hsa-miR-1273h-5p, hsa-miR-1289, hsa-miR-129-5p, hsa-miR-1303, hsa-miR-1304-3p, hsa-miR-1305, hsa-miR-143-5p, hsa-miR-147a, hsa-miR-149-3p, hsa-miR-150-5p, hsa-miR-1827, hsa-miR-186-3p, hsa-miR-1910-3p, hsa-miR-192-3p, hsa-miR-192-5p, hsa-miR-1976, hsa-miR-2110, hsa-miR-215-5p, hsa-miR-223-5p, hsa-miR-2467-3p, hsa-miR-30a-3p,
hsa-miR-30a-5p, hsa-miR-30b-3p, hsa-miR-30d-3p, hsa-miR-30e-3p, hsa-miR-3131, hsa-miR-3145-5p, hsa-miR-3160-5p, hsa-miR-3166, hsa-miR-3184-5p, hsa-miR-3188, hsa-miR-3190-5p, hsa-miR-3198, hsa-miR-330-3p, hsa-miR-335-3p, hsa-miR-335-5p, hsa-miR-361-5p, hsa-miR-3612, hsa-miR-3652, hsa-miR-3664-5p, hsa-miR-3665, hsa-miR-3667-3p, hsa-miR-367-5p, hsa-miR-3672, hsa-miR-3675-3p, hsa-miR-3680-5p,
hsa-miR-3689a-3p, hsa-miR-3689b-3p, hsa-miR-3689c, hsa-miR-377-5p, hsa-miR-3926, hsa-miR-3934-5p, hsa-miR-423-5p, hsa-miR-4257, hsa-miR-4266, hsa-miR-4271, hsa-miR-4279, hsa-miR-4283, hsa-miR-4294, hsa-miR-4309, hsa-miR-4314, hsa-miR-4423-5p, hsa-miR-4430, hsa-miR-4514, hsa-miR-4524a-3p, hsa-miR-455-3p, hsa-miR-4639-3p, hsa-miR-4654, hsa-miR-4655-5p, hsa-miR-4659a-3p, hsa-miR-4659b-3p,
hsa-miR-4661-5p, hsa-miR-4662a-5p, hsa-miR-4667-5p, hsa-miR-4668-5p, hsa-miR-4684-5p, hsa-miR-4692, hsa-miR-4695-5p, hsa-miR-4700-5p, hsa-miR-4722-3p, hsa-miR-4725-3p, hsa-miR-4727-5p, hsa-miR-4728-5p, hsa-miR-4747-5p, hsa-miR-4750-3p, hsa-miR-4753-3p, hsa-miR-4768-5p, hsa-miR-4779, hsa-miR-4797-5p, hsa-miR-483-3p, hsa-miR-498-5p, hsa-miR-5001-3p, hsa-miR-5007-5p, hsa-miR-500a-3p, hsa-miR-5010-3p, hsa-miR-5089-5p,
hsa-miR-512-5p, hsa-miR-516b-5p, hsa-miR-5196-5p, hsa-miR-520a-5p, hsa-miR-525-5p, hsa-miR-548c-3p, hsa-miR-548m, hsa-miR-548s, hsa-miR-5692a, hsa-miR-5697, hsa-miR-5698, hsa-miR-5702, hsa-miR-574-5p, hsa-miR-589-3p, hsa-miR-6085, hsa-miR-6086, hsa-miR-611, hsa-miR-619-5p, hsa-miR-622, hsa-miR-625-5p, hsa-miR-637, hsa-miR-6499-3p, hsa-miR-650, hsa-miR-6501-5p, hsa-miR-6506-5p,
hsa-miR-6511a-5p, hsa-miR-6515-3p, hsa-miR-6516-5p, hsa-miR-665, hsa-miR-6716-5p, hsa-miR-6727-3p, hsa-miR-6734-3p, hsa-miR-6738-3p, hsa-miR-6747-3p, hsa-miR-6777-3p, hsa-miR-6778-3p, hsa-miR-6779-5p, hsa-miR-6780a-5p, hsa-miR-6780b-5p, hsa-miR-6783-5p, hsa-miR-6785-5p, hsa-miR-6787-3p, hsa-miR-6791-3p, hsa-miR-6794-3p, hsa-miR-6799-5p, hsa-miR-6800-3p, hsa-miR-6804-3p, hsa-miR-6809-3p, hsa-miR-6813-5p, hsa-miR-6815-3p,
hsa-miR-6818-5p, hsa-miR-6823-3p, hsa-miR-6829-3p, hsa-miR-6832-3p, hsa-miR-6833-3p, hsa-miR-6836-3p, hsa-miR-6840-3p, hsa-miR-6844, hsa-miR-6864-3p, hsa-miR-6867-5p, hsa-miR-6871-5p, hsa-miR-6873-5p, hsa-miR-6883-5p, hsa-miR-6885-3p, hsa-miR-6893-5p, hsa-miR-7-5p, hsa-miR-7106-5p, hsa-miR-7114-3p, hsa-miR-7155-5p, hsa-miR-744-3p, hsa-miR-744-5p, hsa-miR-766-5p, hsa-miR-8055, hsa-miR-8065, hsa-miR-8083,
hsa-miR-8089
